Gene set: sn-Glycero-3-phosphate
Species: Homo sapiens
Database: Harmonizome dataset MW Enzyme Metabolite Associations
Link: https://www.kegg.jp/entry/C00093
Set type: metabolite
Association: protein-metabolite associations from low-throughput or high-throughput metabolomics studies
Measurement: association by data aggregation

Genes (10):
GALK2, GCK, GPAM, GPAT2, GPCPD1, GPD1, GPD1L, GPD2, LPCAT1, PGS1
